TSLD8
Homo sapiens, LncTarD

Positively regulated targets (1):
- WWOX (WW domain containing oxidoreductase): Hepatocellular carcinoma, protien stability, cancer progression(-); PMID 31230746
